negative regulation of mononuclear cell migration
Sus scrofa, Gene Ontology annotations

Any process that decreases the rate, frequency or extent of mononuclear cell migration. Mononuclear cell migration is the movement of a mononuclear cell within or between different tissues and organs of the body.

Identifier: GO:0071676
Synonyms: down regulation of mononuclear cell migration; down-regulation of mononuclear cell migration; downregulation of mononuclear cell migration
Parent terms: is a negative regulation of leukocyte migration; is a regulation of mononuclear cell migration
Regulates: negatively regulates mononuclear cell migration
Child terms with annotated genes: negative regulation of monocyte chemotaxis (3); negative regulation of macrophage migration (4); negative regulation of lymphocyte migration (10)
Aspect: biological process
Evidence codes: IEA electronic annotation

Genes annotated directly (1):
- SLIT2 (slit guidance ligand 2): involved in, IEA

Further genes annotated to more specific terms (17):
- PADI2 (peptidyl arginine deiminase 2)
- C5 (complement C5)
- LRCH1 (leucine rich repeats and calponin homology domain containing 1)
- STAP1 (signal transducing adaptor family member 1)
- CCN3 (cellular communication network factor 3)
- GCSAM (germinal center associated signaling and motility)
- CCL2 (chemokine (C-C motif) ligand 2)
- MIF (macrophage migration inhibitory factor)
- DUSP1 (dual specificity phosphatase 1)
- APOD (apolipoprotein D)
- IL27RA (interleukin 27 receptor subunit alpha)
- EMILIN1 (elastin microfibril interfacer 1)
- ADTRP (androgen dependent TFPI regulating protein)
- CD69 (CD69 molecule)
- MIA3 (MIA SH3 domain ER export factor 3)
- KLRK1 (killer cell lectin like receptor K1)
- NBL1 (NBL1, DAN family BMP antagonist)
